# Smc1a (structural maintenance of chromosomes 1A)

Organism: Mus musculus
Source: TransmiR v3, ChIP-seq

Level 1: binding at a predicted promoter (360):
mmu-mir-497a, mmu-mir-330, mmu-mir-484, mmu-mir-137, mmu-mir-466o, mmu-mir-467a-2, mmu-mir-1188, mmu-mir-342, mmu-mir-7004, mmu-mir-7049, mmu-mir-181c, mmu-mir-695, mmu-mir-466b-4, mmu-mir-297b, mmu-mir-297a-2, mmu-mir-432, mmu-mir-669i, mmu-mir-669p-1, mmu-mir-6388, mmu-mir-3073b, mmu-mir-1271, mmu-mir-6927, mmu-mir-3474, mmu-mir-3074-2, mmu-mir-692-3,
mmu-mir-3099, mmu-mir-674, mmu-mir-466c-3, mmu-mir-6414, mmu-mir-669h, mmu-mir-7688, mmu-mir-669k, mmu-mir-106b, mmu-let-7k, mmu-mir-196a-1, mmu-mir-6416, mmu-mir-203b, mmu-mir-146b, mmu-mir-486a, mmu-mir-3088, mmu-mir-6368, mmu-mir-467b, mmu-mir-7220, mmu-mir-466f-2, mmu-mir-449a, mmu-mir-204, mmu-mir-12186, mmu-mir-466m, mmu-mir-7218, mmu-mir-483,
mmu-mir-6537, mmu-mir-466c-2, mmu-mir-466e, mmu-mir-145a, mmu-mir-93, mmu-mir-12181, mmu-mir-365-1, mmu-mir-182, mmu-mir-6376, mmu-mir-7216, mmu-mir-6377, mmu-mir-466b-6, mmu-mir-5626, mmu-mir-669a-4, mmu-mir-5104b, mmu-mir-669m-2, mmu-mir-219a-1, mmu-mir-3079, mmu-mir-5103, mmu-mir-12184, mmu-mir-27a, mmu-mir-7648, mmu-mir-1983, mmu-mir-9718, mmu-mir-12203,
mmu-mir-6372, mmu-mir-6939, mmu-mir-6982, mmu-mir-5126, mmu-mir-8113, mmu-mir-7673, mmu-mir-1945, mmu-mir-3962, mmu-mir-192, mmu-mir-12199, mmu-mir-669g, mmu-mir-7012, mmu-mir-669d-2, mmu-mir-7235, mmu-mir-1195, mmu-mir-466b-2, mmu-mir-466f-1, mmu-mir-3104, mmu-mir-759, mmu-mir-669d, mmu-mir-466c-1, mmu-mir-138-1, mmu-mir-669e, mmu-mir-12197, mmu-mir-12205,
mmu-mir-3085, mmu-mir-6906, mmu-mir-7660, mmu-mir-547, mmu-mir-21c, mmu-mir-504, mmu-mir-669o, mmu-mir-669a-3, mmu-mir-212, mmu-mir-551b, mmu-mir-5620, mmu-mir-6546, mmu-mir-466f-4, mmu-mir-301b, mmu-mir-497b, mmu-mir-1258, mmu-mir-421, mmu-mir-466g, mmu-mir-451b, mmu-mir-297a-1, mmu-mir-12198, mmu-mir-7088, mmu-mir-669a-11, mmu-mir-12200, mmu-mir-12196,
mmu-mir-205, mmu-mir-6481, mmu-mir-466n, mmu-mir-6346, mmu-mir-466b-7, mmu-mir-292b, mmu-mir-684-1, mmu-mir-22, mmu-mir-6924, mmu-mir-5108, mmu-mir-467a-10, mmu-mir-7215, mmu-mir-6236, mmu-mir-434, mmu-mir-467a-6, mmu-mir-196a-2, mmu-mir-466b-1, mmu-mir-7231, mmu-mir-7006, mmu-mir-7657, mmu-mir-688, mmu-mir-6352, mmu-mir-675, mmu-mir-3059, mmu-mir-5112,
mmu-mir-297a-3, mmu-mir-12191, mmu-mir-6360, mmu-mir-6380, mmu-mir-669m-1, mmu-mir-6963, mmu-mir-96, mmu-mir-680-2, mmu-mir-6973b, mmu-mir-9-2, mmu-mir-1970b, mmu-mir-7094-2, mmu-mir-7094-1, mmu-mir-6995, mmu-mir-12180, mmu-mir-3620, mmu-mir-718, mmu-mir-375, mmu-mir-9-1, mmu-mir-5627, mmu-mir-12193, mmu-mir-1942, mmu-mir-669f, mmu-mir-194-2, mmu-mir-7234,
mmu-mir-466b-5, mmu-mir-669a-12, mmu-mir-12188, mmu-mir-5119, mmu-mir-873a, mmu-mir-449c, mmu-mir-1903, mmu-mir-5615-1, mmu-mir-8091, mmu-mir-669n, mmu-mir-680-3, mmu-mir-669p-2, mmu-mir-12185, mmu-mir-467d, mmu-mir-670, mmu-mir-12187, mmu-mir-7678, mmu-mir-669a-5, mmu-mir-7687, mmu-mir-1968, mmu-mir-7035, mmu-mir-669c, mmu-mir-692-2, mmu-mir-6367, mmu-mir-142b,
mmu-mir-467a-1, mmu-mir-6410, mmu-mir-466h, mmu-mir-7048, mmu-mir-183, mmu-mir-6989, mmu-mir-3065, mmu-mir-7060, mmu-mir-124-3, mmu-mir-129-1, mmu-mir-126b, mmu-mir-3473c, mmu-mir-669a-9, mmu-mir-7025, mmu-mir-101a, mmu-mir-92b, mmu-mir-7044, mmu-mir-8096, mmu-mir-8117, mmu-mir-12194, mmu-mir-669a-6, mmu-mir-130b, mmu-mir-505, mmu-mir-130a, mmu-mir-25,
mmu-mir-6385, mmu-mir-6977, mmu-mir-669a-10, mmu-mir-6409, mmu-mir-7031, mmu-mir-7233, mmu-mir-12201, mmu-mir-290b, mmu-mir-6940, mmu-mir-338, mmu-mir-5098, mmu-mir-6944, mmu-mir-129-2, mmu-mir-682, mmu-mir-10a, mmu-mir-6420, mmu-mir-466p, mmu-mir-3086, mmu-mir-101c, mmu-mir-341, mmu-mir-12206, mmu-mir-8099-1, mmu-mir-7223, mmu-mir-12192, mmu-mir-7578,
mmu-mir-466b-3, mmu-mir-1901, mmu-mir-7681, mmu-mir-592, mmu-mir-135b, mmu-mir-3083b, mmu-mir-449b, mmu-mir-467a-9, mmu-mir-669a-1, mmu-mir-5136, mmu-mir-1970c, mmu-mir-467a-7, mmu-mir-8120, mmu-mir-1946b, mmu-mir-196b, mmu-mir-126a, mmu-mir-678, mmu-mir-1963, mmu-mir-297c, mmu-mir-9-3, mmu-mir-136, mmu-mir-467a-8, mmu-mir-7080, mmu-mir-344d-1, mmu-mir-8109,
mmu-mir-185, mmu-mir-8110, mmu-mir-467c, mmu-mir-138-2, mmu-mir-713, mmu-mir-466l, mmu-mir-6348, mmu-mir-876, mmu-mir-6369, mmu-mir-7671, mmu-mir-187, mmu-mir-7062, mmu-mir-370, mmu-mir-218-1, mmu-mir-24-2, mmu-mir-770, mmu-mir-21b, mmu-mir-669a-2, mmu-mir-107, mmu-mir-193b, mmu-mir-615, mmu-mir-6365, mmu-mir-1906-1, mmu-mir-181d, mmu-mir-467a-5,
mmu-mir-7229, mmu-mir-5135, mmu-mir-29b-1, mmu-mir-12195, mmu-mir-804, mmu-mir-7656, mmu-mir-29a, mmu-mir-3089, mmu-mir-143, mmu-mir-8116, mmu-mir-12178, mmu-mir-1932, mmu-mir-7055, mmu-mir-124b, mmu-mir-1941, mmu-mir-133c, mmu-mir-190b, mmu-mir-466d, mmu-mir-669l, mmu-mir-466b-8, mmu-mir-467a-4, mmu-mir-669b, mmu-mir-669a-8, mmu-mir-6394, mmu-mir-708,
mmu-mir-374b, mmu-mir-195a, mmu-mir-6347, mmu-mir-125b-1, mmu-mir-297a-4, mmu-mir-466a, mmu-mir-3968, mmu-mir-488, mmu-mir-132, mmu-mir-8105, mmu-mir-467e, mmu-mir-669a-7, mmu-mir-6370, mmu-mir-344d-2, mmu-mir-467a-3, mmu-mir-466f-3, mmu-mir-1928, mmu-mir-7047, mmu-mir-3063, mmu-mir-9b-3, mmu-mir-1969, mmu-mir-466i, mmu-mir-669j, mmu-mir-12202, mmu-mir-3093,
mmu-mir-6929, mmu-mir-8111, mmu-mir-762, mmu-mir-201, mmu-mir-7067, mmu-mir-6349, mmu-mir-23a, mmu-mir-7085, mmu-mir-3105, mmu-mir-7005

Level 2: binding at a promoter supported by high-throughput data (503):
mmu-let-7a-1 mmu-let-7a-2 mmu-let-7d mmu-let-7e mmu-let-7f-1 mmu-let-7f-2 mmu-let-7g mmu-let-7i mmu-mir-100 mmu-mir-101b mmu-mir-103-1 mmu-mir-103-2 mmu-mir-10b mmu-mir-1190 mmu-mir-1191a mmu-mir-1192 mmu-mir-1199 mmu-mir-1231 mmu-mir-1247 mmu-mir-1249 mmu-mir-125a mmu-mir-128-1 mmu-mir-128-2 mmu-mir-1291 mmu-mir-1306
mmu-mir-139 mmu-mir-140 mmu-mir-142a mmu-mir-144 mmu-mir-146a mmu-mir-147 mmu-mir-148a mmu-mir-148b mmu-mir-150 mmu-mir-151 mmu-mir-153 mmu-mir-155 mmu-mir-15a mmu-mir-15b mmu-mir-16-1 mmu-mir-16-2 mmu-mir-1668 mmu-mir-17 mmu-mir-181a-1 mmu-mir-181b-1 mmu-mir-1839 mmu-mir-1843a mmu-mir-1843b mmu-mir-186 mmu-mir-188
mmu-mir-1892 mmu-mir-1893 mmu-mir-1894 mmu-mir-1896 mmu-mir-1898 mmu-mir-18a mmu-mir-1902 mmu-mir-1907 mmu-mir-191 mmu-mir-1927 mmu-mir-1929 mmu-mir-1930 mmu-mir-1931 mmu-mir-1933 mmu-mir-1934 mmu-mir-1936 mmu-mir-1938 mmu-mir-193a mmu-mir-1943 mmu-mir-1947 mmu-mir-1948 mmu-mir-1949 mmu-mir-1950 mmu-mir-1951 mmu-mir-1955
mmu-mir-1956 mmu-mir-1957a mmu-mir-1958 mmu-mir-1960 mmu-mir-1962 mmu-mir-1964 mmu-mir-1966 mmu-mir-1967 mmu-mir-1981 mmu-mir-1982 mmu-mir-199a-2 mmu-mir-19a mmu-mir-19b-1 mmu-mir-1b mmu-mir-200a mmu-mir-200b mmu-mir-203 mmu-mir-207 mmu-mir-20a mmu-mir-210 mmu-mir-211 mmu-mir-2137 mmu-mir-2139 mmu-mir-214 mmu-mir-218-2
mmu-mir-219b mmu-mir-219c mmu-mir-21a mmu-mir-223 mmu-mir-23b mmu-mir-24-1 mmu-mir-26a-2 mmu-mir-26b mmu-mir-27b mmu-mir-2861 mmu-mir-28a mmu-mir-28c mmu-mir-290a mmu-mir-291a mmu-mir-291b mmu-mir-292a mmu-mir-293 mmu-mir-294 mmu-mir-295 mmu-mir-29b-2 mmu-mir-29c mmu-mir-301a mmu-mir-3058 mmu-mir-3060 mmu-mir-3061
mmu-mir-3062 mmu-mir-3064 mmu-mir-3066 mmu-mir-3067 mmu-mir-3068 mmu-mir-3069 mmu-mir-3073a mmu-mir-3075 mmu-mir-3076 mmu-mir-3077 mmu-mir-3081 mmu-mir-3084-1 mmu-mir-3084-2 mmu-mir-3087 mmu-mir-3091 mmu-mir-3092 mmu-mir-3094 mmu-mir-3095 mmu-mir-3097 mmu-mir-3098 mmu-mir-30a mmu-mir-30c-1 mmu-mir-30c-2 mmu-mir-30d mmu-mir-30e
mmu-mir-31 mmu-mir-3101 mmu-mir-3102 mmu-mir-3103 mmu-mir-3106 mmu-mir-3108 mmu-mir-3109 mmu-mir-3112 mmu-mir-3113 mmu-mir-32 mmu-mir-320 mmu-mir-324 mmu-mir-326 mmu-mir-33 mmu-mir-331 mmu-mir-335 mmu-mir-339 mmu-mir-340 mmu-mir-343 mmu-mir-344i mmu-mir-345 mmu-mir-346 mmu-mir-3473d mmu-mir-3473e mmu-mir-3473f
mmu-mir-3473g mmu-mir-34b mmu-mir-34c mmu-mir-350 mmu-mir-3535 mmu-mir-3569 mmu-mir-3572 mmu-mir-3618 mmu-mir-362 mmu-mir-378a mmu-mir-3960 mmu-mir-3967 mmu-mir-3971 mmu-mir-423 mmu-mir-425 mmu-mir-429 mmu-mir-451a mmu-mir-455 mmu-mir-466q mmu-mir-486b mmu-mir-489 mmu-mir-491 mmu-mir-500 mmu-mir-501 mmu-mir-5046
mmu-mir-5100 mmu-mir-5101 mmu-mir-5104 mmu-mir-5106 mmu-mir-5113 mmu-mir-5114 mmu-mir-5116 mmu-mir-5121 mmu-mir-5122 mmu-mir-5123 mmu-mir-5124a mmu-mir-5125 mmu-mir-5128 mmu-mir-5129 mmu-mir-5130 mmu-mir-5131 mmu-mir-5132 mmu-mir-5133 mmu-mir-5134 mmu-mir-532 mmu-mir-546 mmu-mir-5616 mmu-mir-5617 mmu-mir-5618 mmu-mir-5619
mmu-mir-5621 mmu-mir-5623 mmu-mir-5624 mmu-mir-5625 mmu-mir-568 mmu-mir-5709 mmu-mir-5710 mmu-mir-598 mmu-mir-6241 mmu-mir-6335 mmu-mir-6336 mmu-mir-6345 mmu-mir-6353 mmu-mir-6359 mmu-mir-6371 mmu-mir-6374 mmu-mir-6387 mmu-mir-6391 mmu-mir-6392 mmu-mir-6399 mmu-mir-6400 mmu-mir-6402 mmu-mir-6403 mmu-mir-6405 mmu-mir-6407
mmu-mir-6418 mmu-mir-6516 mmu-mir-652 mmu-mir-653 mmu-mir-6538 mmu-mir-6539 mmu-mir-6540 mmu-mir-6541 mmu-mir-664 mmu-mir-671 mmu-mir-6769b mmu-mir-677 mmu-mir-681 mmu-mir-686 mmu-mir-687 mmu-mir-6896 mmu-mir-6897 mmu-mir-6898 mmu-mir-6899 mmu-mir-690 mmu-mir-6900 mmu-mir-6901 mmu-mir-6902 mmu-mir-6903 mmu-mir-6904
mmu-mir-6905 mmu-mir-6907 mmu-mir-6908 mmu-mir-6909 mmu-mir-691 mmu-mir-6910 mmu-mir-6911 mmu-mir-6912 mmu-mir-6913 mmu-mir-6914 mmu-mir-6915 mmu-mir-6916 mmu-mir-6917 mmu-mir-6918 mmu-mir-6919 mmu-mir-692-1 mmu-mir-6920 mmu-mir-6921 mmu-mir-6922 mmu-mir-6925 mmu-mir-6926 mmu-mir-6928 mmu-mir-693 mmu-mir-6930 mmu-mir-6931
mmu-mir-6932 mmu-mir-6933 mmu-mir-6934 mmu-mir-6935 mmu-mir-6936 mmu-mir-6937 mmu-mir-6938 mmu-mir-694 mmu-mir-6941 mmu-mir-6942 mmu-mir-6945 mmu-mir-6946 mmu-mir-6947 mmu-mir-6948 mmu-mir-6950 mmu-mir-6951 mmu-mir-6952 mmu-mir-6953 mmu-mir-6954 mmu-mir-6955 mmu-mir-6956 mmu-mir-6957 mmu-mir-6958 mmu-mir-6959 mmu-mir-6960
mmu-mir-6961 mmu-mir-6962 mmu-mir-6964 mmu-mir-6965 mmu-mir-6966 mmu-mir-6967-1 mmu-mir-6967-2 mmu-mir-6968 mmu-mir-697 mmu-mir-6970 mmu-mir-6971 mmu-mir-6973a mmu-mir-6974 mmu-mir-6975 mmu-mir-6976 mmu-mir-6978 mmu-mir-6979 mmu-mir-698 mmu-mir-6984 mmu-mir-6986 mmu-mir-6987 mmu-mir-6988 mmu-mir-6990 mmu-mir-6991 mmu-mir-6992
mmu-mir-6993 mmu-mir-6994 mmu-mir-6996 mmu-mir-6997 mmu-mir-6998 mmu-mir-6999 mmu-mir-7001 mmu-mir-7002 mmu-mir-7003 mmu-mir-7008 mmu-mir-7009 mmu-mir-701 mmu-mir-7013 mmu-mir-7015 mmu-mir-7016 mmu-mir-7017 mmu-mir-7018 mmu-mir-7019 mmu-mir-702 mmu-mir-7020 mmu-mir-7021 mmu-mir-7022 mmu-mir-7023 mmu-mir-7024 mmu-mir-7026
mmu-mir-7027 mmu-mir-7028 mmu-mir-7029 mmu-mir-7030 mmu-mir-7032 mmu-mir-7033 mmu-mir-7034 mmu-mir-7036a mmu-mir-7036b mmu-mir-7037 mmu-mir-7038 mmu-mir-7039 mmu-mir-704 mmu-mir-7040 mmu-mir-7041 mmu-mir-7042 mmu-mir-7046 mmu-mir-705 mmu-mir-7051 mmu-mir-7052 mmu-mir-7053 mmu-mir-7054 mmu-mir-7057 mmu-mir-7058 mmu-mir-7059
mmu-mir-706 mmu-mir-7061 mmu-mir-7063 mmu-mir-7064 mmu-mir-7065 mmu-mir-7066 mmu-mir-7068 mmu-mir-7069 mmu-mir-707 mmu-mir-7071 mmu-mir-7073 mmu-mir-7074 mmu-mir-7075 mmu-mir-7077 mmu-mir-7078 mmu-mir-7079 mmu-mir-7081 mmu-mir-7082 mmu-mir-7084 mmu-mir-7086 mmu-mir-7087 mmu-mir-7089 mmu-mir-709 mmu-mir-7090 mmu-mir-7091
mmu-mir-7092 mmu-mir-7115 mmu-mir-7116 mmu-mir-7117 mmu-mir-7118 mmu-mir-7119 mmu-mir-719 mmu-mir-721 mmu-mir-7212 mmu-mir-7214 mmu-mir-7219 mmu-mir-7224 mmu-mir-7225 mmu-mir-7226 mmu-mir-7227 mmu-mir-7236 mmu-mir-7237 mmu-mir-7238 mmu-mir-7243 mmu-mir-744 mmu-mir-760 mmu-mir-761 mmu-mir-763 mmu-mir-7647 mmu-mir-7650
mmu-mir-7651 mmu-mir-7652 mmu-mir-7653 mmu-mir-7654 mmu-mir-7655 mmu-mir-7658 mmu-mir-7659 mmu-mir-7661 mmu-mir-7662 mmu-mir-7663 mmu-mir-7664 mmu-mir-7665 mmu-mir-7666 mmu-mir-7668 mmu-mir-7669 mmu-mir-7670 mmu-mir-7672 mmu-mir-7674 mmu-mir-7675 mmu-mir-7676-2 mmu-mir-7677 mmu-mir-7682 mmu-mir-7a-1 mmu-mir-7b mmu-mir-8090
mmu-mir-8092 mmu-mir-8093 mmu-mir-8094 mmu-mir-8095 mmu-mir-8097 mmu-mir-8098 mmu-mir-8100 mmu-mir-8101 mmu-mir-8102 mmu-mir-8103 mmu-mir-8104 mmu-mir-8106 mmu-mir-8107 mmu-mir-8108 mmu-mir-8112 mmu-mir-8114 mmu-mir-8115 mmu-mir-8118 mmu-mir-8119 mmu-mir-872 mmu-mir-874 mmu-mir-877 mmu-mir-879 mmu-mir-92a-1 mmu-mir-9768
mmu-mir-9769 mmu-mir-98 mmu-mir-99b
